# mastitis

Organism: Rattus norvegicus
Source: Rat Genome Database disease ontology annotations
Evidence codes: IEP expression pattern; ISO sequence orthology

A breast disease characterized by painful infection of the breast tissue.

Genes annotated directly (5):
- C3 (complement C3): ISO PMID:8746955
- Cxcr2 (C-X-C motif chemokine receptor 2): ISO from CTD PMID:16041010
- Tlr9 (toll-like receptor 9): resistance, IEP PMID:17321466
- Tlr4 (toll-like receptor 4): IEP PMID:21691936
- Ccl4 (C-C motif chemokine ligand 4): ISO PMID:16250882

Identifier: DOID:10690
Synonyms: breast inflammation; inflammatory breast disease; inflammatory disease of breast
Parent terms: is a breast disease; is a Puerperal Disorders
